# CREB5 (cAMP responsive element binding protein 5)

Organism: Homo sapiens
Source: ChEA3, Enrichr query co-occurrence library
Content: the 300 genes that most often appear with the factor in gene lists submitted for enrichment analysis

Co-occurring genes (298):
FOS, EGR1, ATF3, DLEC1, JUN, SGK1, VCAN, THBS1, PTGS2, CDKN1A, PXDN, AURKB, TNC, CCL2, BHLHE40, DDR2, KLF4, DUSP12, KLF6, CXCL10, NCOA3, HOOK2, DUSP6, TNFAIP3, RORA,
SERPINB8, NIBAN1, DUSP5, CD44, SLC7A11, ZEB2, EGR2, SERPINE1, CDK6, BACH2, EMP1, ETS1, TRIB1, HBEGF, PLAU, FOSL2, RGS2, ICAM1, ANXA1, CCN2, FN1, NFIL3, LRIG1, CCN1, INHBA,
IER3, CCND2, LTBP1, ABCA1, PLAUR, PFKFB3, NFIA, PDE4B, SAMD4A, GDF15, PPP1R15A, PHLDA1, CYP1B1, TGFBI, BCL6, NEDD9, PMAIP1, ADM, CXCL8, HHAT, CXCL2, NAV2, MYOF, JAG1, DUSP10,
PTP4A3, NR4A2, MAFB, GEM, MAFF, SMIM29, RUNX1, ERRFI1, EDN1, SOCS3, SOX4, VIM, CNTN1, IL1B, PLK2, AKAP12, TCF7L2, GADD45B, LPP, SLC2A3, VEGFA, ARID5B, MYC, CELF2, TGM2,
IFIT2, FNDC3B, PRDM1, NFIB, DPYSL2, NDRG1, LPAR1, CXXC1, ZFP36, HDAC9, FOSB, TRPS1, CXCL1, MXD1, NAMPT, PRKCSH, NRP1, PMEPA1, ADAMTS1, ANXA3, TXNIP, NRG1, SOX9, PDE4D, CEBPB,
GAS7, IRS2, DST, NFKBIZ, AHNAK, RHOB, GADD45A, DDIT4, UPP1, CCND1, PALLD, KCTD12, LIF, IRF1, TIMP3, EGFR, MAP3K8, SPRY4, PLPPR3, TINAGL1, PIK3R1, TLR4, RUNX2, FOSL1, SULF2,
BASP1, HMOX1, IFIT3, CAV1, JUNB, EGR3, STAT1, NFKBIA, GPNMB, NELL2, EFNB2, MEF2C, FYN, DUSP4, IL6, DAB2, CRIM1, BCAT1, ZFP36L1, DPYSL3, ARL4C, SEMA3C, CSRNP1, ETS2, RND3,
BTG2, SMAD3, PLPP3, SMAD7, TNFAIP2, TRAF3, ZBTB20, ZFHX3, TGFB2, FGFR1, FRMD4A, KCNMA1, FILIP1L, EBF1, CD36, ACSL1, ENC1, IGF1R, TNFRSF12A, ETV5, MAP1B, KLF7, TNS3, PLAT, LONP1,
ANK2, NR4A3, BIRC3, TNFAIP6, CPEB4, FBN1, IFIT1, PDPK1, PCDH7, MITF, PRNP, FOXP1, ITGB8, CEBPD, GLIS3, ITM2C, STAT3, MAF, DOCK4, PLA2G4A, DTNA, VSIG2, IGFBP3, NR4A1, CALD1,
CSF1, GBP2, HOOK3, CXCR4, COL12A1, CPA4, MT2A, C3, RBM47, TNS1, SERPINE2, GATD3, IGFBP5, OSER1, SLC8A1, LOXL2, NEDD4L, CD55, ANTXR2, CADM1, IL6ST, LGALS3, ITGA6, PCDHB16, KITLG,
CRISPLD2, GSN, QPCT, PTPRD, ATXN1, HECA, RHOU, PLXNC1, CLU, IL1R1, BCL2, ADAM19, ID2, TGFBR2, COL1A1, SFRP1, AHR, ENPP2, MYLK, PTGER4, LITAF, RPS6KA2, ARRDC3, PKN1, FGL2,
ACTN1, GJA1, SORBS2, GASK1B, TLR2, LHFPL2, CD14, MEIS1, ETV1, EPAS1, RASSF2, DOCK10, COL5A1, SOX5, PDLIM7, CELSR1, ARHGAP26, SEMA5A, TGFBR3, SLC7A5, SORL1, ZMIZ1, DCLK1
